# CIMETIDINE

Organism: Homo sapiens
Source: Enrichr library DGIdb Drug Targets 2024
Set type: protein targets of a drug or compound
Resource: https://dgidb.org/

Genes (9):
- CYP3A4 (cytochrome P450 family 3 subfamily A member 4)
- CYP1A2 (cytochrome P450 family 1 subfamily A member 2)
- POLK (DNA polymerase kappa)
- NOS1 (nitric oxide synthase 1)
- FCGR3A (Fc gamma receptor IIIa)
- HRH2 (histamine receptor H2)
- CYP2D6 (cytochrome P450 family 2 subfamily D member 6 (gene/pseudogene))
- CYP2C19 (cytochrome P450 family 2 subfamily C member 19)
- SLC22A2 (solute carrier family 22 member 2)
